Organism: Candida albicans SC5314
Source: Gene Ontology annotations
Aspect: biological process
Evidence codes: IBA biological aspect of ancestor; IDA direct assay; IMP mutant phenotype

Genes annotated directly (3):
- CAALFM_C111900CA (uncharacterized protein): involved in, IBA
- CAALFM_C206200CA (GTPase): involved in, IBA
- DOM34: acts upstream of or within, IDA PMID:27768707; IMP PMID:27768707

Further genes annotated to more specific terms (4):
- RPB7 (DNA-directed RNA polymerase II subunit)
- GIS2 (mRNA-binding translational activator)
- CAALFM_C302290WA (uncharacterized protein)
- TOR1 (phosphatidylinositol kinase-related protein kinase)

GO term: positive regulation of translation
Any process that activates or increases the frequency, rate or extent of the chemical reactions and pathways resulting in the formation of proteins by the translation of mRNA or circRNA.
Identifier: GO:0045727
Synonyms: positive regulation of protein anabolism; positive regulation of protein biosynthesis; positive regulation of protein biosynthetic process; positive regulation of protein formation; positive regulation of protein synthesis; up regulation of protein biosynthetic process
Parent terms: is a regulation of translation; is a positive regulation of gene expression; is a positive regulation of protein metabolic process
Regulates: positively regulates translation
Child terms with annotated genes: positive regulation of translational initiation (1); positive regulation of mitochondrial translation (1); positive regulation of cytoplasmic translation (2)
